Horizontal gaze palsy with progressive scoliosis ORPHA:2744
Homo sapiens, Enrichr library Orphanet Augmented 2021

Set type: genes associated with a disease
Resource: http://www.orphadata.org/

Genes (102):
STMN2, SLC22A17, DLG4, MTCL3, NCAN, CLIP3, SV2A, OPCML, BTBD17, CDH20, SNAP91, KIAA1549L, POU3F3, ADGRB3, KIF3C, FAM131B, BSN, PTPN5, KCNC1, CADM3, PSD2, TAGLN3, TCEAL7, ACTL6B, SLITRK1,
GRIA2, GRIK5, NSG2, DCLK2, NACAD, NTM, SEMA5B, ASTN1, SOX1, GAL3ST3, PCDH8, CACNG7, CELF3, NRXN2, KCNIP1, CDH4, ADGRB2, POU3F2, CLVS2, ELAVL3, PPFIA2, C11orf87, GAP43, TMEFF2, CCDC136,
CCDC184, TMEM59L, TUBB2B, CNTN2, GDAP1L1, ADCY8, GPR173, ADGRA1, PIANP, TMEM151B, CRMP1, ROBO3, DCC, GRIA1, PURG, TRO, GNG3, DRP2, SAMD14, DPYSL4, SHANK1, KCNQ2, ADCYAP1R1, RGS8, SHC3,
BRSK1, PAK5, STMN4, CORO2B, POU3F4, SLC17A6, NXPH1, RFX4, MMP16, MAGEL2, NLGN2, SEPTIN3, APLP1, KIF5A, MAGED4, NEFM, SCRT1, REEP2, PRRT2, TMEM35A, DCX, SCN8A, ABCG4, PLPPR5, APC2,
LRRC4B, NYAP1
